Transcription factor: SIX2 (SIX homeobox 2)
Species: Homo sapiens
Database: TransmiR v3, ChIP-seq

Level 1: binding at a predicted promoter (113):
hsa-let-7a-2, hsa-mir-100, hsa-mir-101-2, hsa-mir-10396a, hsa-mir-10397, hsa-mir-103a-2, hsa-mir-10526, hsa-mir-10a, hsa-mir-1183, hsa-mir-1200, hsa-mir-1208, hsa-mir-12118, hsa-mir-12125, hsa-mir-12126, hsa-mir-12128, hsa-mir-12130, hsa-mir-12131, hsa-mir-12136, hsa-mir-1252, hsa-mir-1255b-2, hsa-mir-1258, hsa-mir-125b-1, hsa-mir-1267, hsa-mir-1273c, hsa-mir-1284,
hsa-mir-1296, hsa-mir-1303, hsa-mir-1305, hsa-mir-130a, hsa-mir-140, hsa-mir-182, hsa-mir-183, hsa-mir-188, hsa-mir-1908, hsa-mir-190b, hsa-mir-1913, hsa-mir-2355, hsa-mir-30c-1, hsa-mir-30e, hsa-mir-3137, hsa-mir-3140, hsa-mir-3145, hsa-mir-3148, hsa-mir-3161, hsa-mir-335, hsa-mir-33b, hsa-mir-362, hsa-mir-3648-2, hsa-mir-3679, hsa-mir-3925,
hsa-mir-3927, hsa-mir-3972, hsa-mir-4266, hsa-mir-4289, hsa-mir-4296, hsa-mir-4299, hsa-mir-4310, hsa-mir-4319, hsa-mir-4437, hsa-mir-4455, hsa-mir-4465, hsa-mir-4486, hsa-mir-4492, hsa-mir-4640, hsa-mir-4645, hsa-mir-4648, hsa-mir-4672, hsa-mir-4706, hsa-mir-4738, hsa-mir-4747, hsa-mir-4759, hsa-mir-4765, hsa-mir-4785, hsa-mir-4796, hsa-mir-492,
hsa-mir-500a, hsa-mir-500b, hsa-mir-501, hsa-mir-502, hsa-mir-5089, hsa-mir-532, hsa-mir-548ag-2, hsa-mir-548f-1, hsa-mir-548x-2, hsa-mir-568, hsa-mir-582, hsa-mir-591, hsa-mir-592, hsa-mir-6072, hsa-mir-6073, hsa-mir-615, hsa-mir-629, hsa-mir-6504, hsa-mir-660, hsa-mir-664a, hsa-mir-6730, hsa-mir-6737, hsa-mir-6738, hsa-mir-6769b, hsa-mir-6777,
hsa-mir-6782, hsa-mir-6801, hsa-mir-6810, hsa-mir-6842, hsa-mir-6859-3, hsa-mir-6872, hsa-mir-7-3, hsa-mir-7854, hsa-mir-7855, hsa-mir-8063, hsa-mir-8081, hsa-mir-96, hsa-mir-9718

Level 2: binding at a promoter supported by high-throughput data (27):
hsa-mir-1270, hsa-mir-181a-2, hsa-mir-181b-2, hsa-mir-191, hsa-mir-2276, hsa-mir-26a-2, hsa-mir-3126, hsa-mir-3152, hsa-mir-32, hsa-mir-425, hsa-mir-4451, hsa-mir-4457, hsa-mir-4485, hsa-mir-4748, hsa-mir-548p, hsa-mir-586, hsa-mir-604, hsa-mir-624, hsa-mir-638, hsa-mir-6729, hsa-mir-6793, hsa-mir-6807, hsa-mir-6827, hsa-mir-6839, hsa-mir-6894,
hsa-mir-6895, hsa-mir-938
